JMJD6 (jumonji domain containing 6, arginine demethylase and lysine hydroxylase) (part 3 of 5)
Homo sapiens, GTRD 20.06

Method: at least one ChIP-seq meta-cluster of the factor in the promoter, -1000 to +100 bp from the transcription start site

Bound genes, continued:
ENSG00000279422, ENSG00000279423, ENSG00000279491, ENSG00000279536, ENSG00000279539, ENSG00000279584, ENSG00000279601, ENSG00000279609, ENSG00000279613, ENSG00000279641, ENSG00000279650, ENSG00000279673, ENSG00000279689, ENSG00000279691, ENSG00000279692, ENSG00000279708, ENSG00000279711, ENSG00000279739, ENSG00000279742, ENSG00000279753, ENSG00000279781, ENSG00000279799, ENSG00000279840, ENSG00000279865, ENSG00000279877,
ENSG00000279879, ENSG00000279886, ENSG00000279901, ENSG00000279965, ENSG00000280040, ENSG00000280046, ENSG00000280122, ENSG00000280129, ENSG00000280132, ENSG00000280136, ENSG00000280160, ENSG00000280161, ENSG00000280186, ENSG00000280187, ENSG00000280211, ENSG00000280277, ENSG00000280303, ENSG00000280331, ENSG00000280367, ENSG00000280406, ENSG00000280417, ENSG00000280426, ENSG00000280440, ENSG00000280571, ENSG00000280607,
ENSG00000280717, ENSG00000280734, ENSG00000280778, ENSG00000280850, ENSG00000280890, ENSG00000280893, ENSG00000280987, ENSG00000281010, ENSG00000281039, ENSG00000281126, ENSG00000281311, ENSG00000281348, ENSG00000281501, ENSG00000281676, ENSG00000281721, ENSG00000281808, ENSG00000282278, ENSG00000282381, ENSG00000282501, ENSG00000282527, ENSG00000282682, ENSG00000282827, ENSG00000282836, ENSG00000282840, ENSG00000282996,
ENSG00000283010, ENSG00000283142, ENSG00000283151, ENSG00000283156, ENSG00000283189, ENSG00000283208, ENSG00000283224, ENSG00000283233, ENSG00000283245, ENSG00000283263, ENSG00000283299, ENSG00000283321, ENSG00000283332, ENSG00000283352, ENSG00000283430, ENSG00000283528, ENSG00000283549, ENSG00000283563, ENSG00000283580, ENSG00000283590, ENSG00000283618, ENSG00000283619, ENSG00000283635, ENSG00000283669, ENTPD1-AS1,
ENTPD2, ENTPD3-AS1, ENTPD4, ENTPD5, ENTPD6, ENTPD7, ENTPD8, ENTR1, ENTREP3, ENY2, EOGT, EOLA1, EOLA1-DT, EOLA2, EOLA2-DT, EP300, EP300-AS1, EP400, EP400P1, EPAS1, EPB41L1, EPB41L2, EPB41L4A, EPB41L4A-DT, EPB41L4B,
EPB41L5, EPC1, EPC1-AS1, EPC2, EPCAM, EPCIP, EPCIP-AS1, EPDR1, EPG5, EPHA10, EPHA2, EPHA3, EPHA5, EPHA5-AS1, EPHA8, EPHB1, EPHB2, EPHB3, EPHB4, EPHB6, EPHX1, EPM2A, EPM2A-DT, EPM2AIP1, EPN1,
EPN2-AS1, EPOR, EPRS1, EPS15, EPS15L1, EPS8, EPS8L1, EPS8L2, ERAP1, ERAP2, ERBB2, ERBB3, ERBB4, ERBIN, ERC1, ERCC1, ERCC2, ERCC3, ERCC5, ERCC6, ERCC6L, ERCC6L2, ERCC6L2-AS1, ERCC8, ERF,
ERFE, ERG28, ERGIC1, ERGIC2, ERGIC3, ERH, ERI1, ERI2, ERI3, ERICH1, ERICH6, ERICH6-AS1, ERICH6B, ERLEC1, ERLIN1, ERLIN2, ERMAP, ERMARD, ERMN, ERMP1, ERN1, ERO1A, ERO1B, ERP29, ERP44,
ERRFI1, ERV3-1, ERVK3-1, ESAM, ESAM-AS1, ESCO1, ESD, ESF1, ESPL1, ESPN, ESR1, ESR2, ESRP2, ESRRA, ESS2, ESYT1, ESYT2, ETF1, ETFA, ETFB, ETFBKMT, ETFDH, ETFRF1, ETNK1, ETNK1-DT,
ETNK2, ETS1, ETS2, ETV1, ETV2, ETV3, ETV4, ETV5, ETV6, ETV7, EVA1C, EVI5, EVL, EVX1, EWSR1, EXD1, EXD2, EXD3, EXO1, EXOC1, EXOC2, EXOC3, EXOC3L1, EXOC4, EXOC5,
EXOC6, EXOC7, EXOC8, EXOG, EXOSC1, EXOSC2, EXOSC3, EXOSC4, EXOSC5, EXOSC6, EXOSC7, EXOSC8, EXOSC9, EXT1, EXT2, EXTL2, EXTL3, EXTL3-AS1, EYA4, EZH1, EZH2, EZR, F12, F2R, F3,
F5, F7, F8, FA2H, FAABTP, FAAH, FAAP100, FAAP20, FAAP24, FABP3, FABP5P3, FABP7, FADS1, FADS2, FADS3, FAF1, FAF2, FAHD1, FAHD2A, FAIM, FALEC, FAM110A, FAM111A, FAM111A-DT, FAM111B,
FAM114A2, FAM117A, FAM117B, FAM120A, FAM120AOS, FAM120B, FAM120C, FAM131A, FAM131B, FAM131B-AS2, FAM133B, FAM133GP, FAM135A, FAM13A, FAM13B, FAM13C, FAM149A, FAM151B, FAM151B-DT, FAM156A, FAM157A, FAM161A, FAM161B, FAM162A, FAM167A,
FAM168A, FAM168B, FAM169A, FAM169BP, FAM171A1, FAM171A2, FAM171B, FAM174A, FAM174A-DT, FAM174B, FAM174C, FAM177B, FAM181B, FAM184A, FAM185A, FAM187A, FAM193A, FAM193B, FAM199X, FAM204A, FAM20B, FAM20C, FAM216A, FAM217B, FAM219A,
FAM219B, FAM21EP, FAM220A, FAM221A, FAM221B, FAM222A, FAM222B, FAM225B, FAM227A, FAM227B, FAM228B, FAM229B, FAM241B, FAM3A, FAM3C, FAM43A, FAM47E, FAM47E-STBD1, FAM50B, FAM53A, FAM53B, FAM66C, FAM76A, FAM76B, FAM78A,
FAM78B, FAM81A, FAM86B3P, FAM86DP, FAM86EP, FAM86GP, FAM86JP, FAM88B, FAM89A, FAM91A1, FAN1, FANCA, FANCB, FANCD2, FANCE, FANCG, FANCI, FANCL, FANCM, FANK1, FAR1, FAR2-AS1, FARP1, FARP2, FARS2,
FARSA, FARSB, FAS, FASN, FASTK, FASTKD1, FASTKD2, FASTKD3, FASTKD4, FASTKD5, FAT1, FAT4, FAU, FAUP4, FAXC, FBF1, FBH1, FBL, FBLN1, FBLN7, FBRS, FBRSL1, FBXL12, FBXL13, FBXL14,
FBXL16, FBXL17, FBXL18, FBXL19, FBXL19-AS1, FBXL2, FBXL20, FBXL3, FBXL5, FBXL6, FBXL7, FBXL8, FBXL9P, FBXO11, FBXO15, FBXO16, FBXO17, FBXO2, FBXO21, FBXO22, FBXO24, FBXO25, FBXO27, FBXO28, FBXO3,
FBXO30, FBXO31, FBXO32, FBXO33, FBXO34, FBXO34-AS1, FBXO36, FBXO38, FBXO4, FBXO41, FBXO42, FBXO43, FBXO45, FBXO46, FBXO48, FBXO5, FBXO6, FBXO7, FBXO8, FBXO9, FBXW11, FBXW2, FBXW4, FBXW5, FBXW7,
FBXW8, FBXW9, FCF1, FCGRT, FCHO1, FCHO2, FCHSD2, FCMR, FCSK, FDFT1, FDPS, FDX2, FDXACB1, FDXR, FECH, FEM1A, FEM1B, FEN1, FENDRR, FER, FER1L4, FERMT1, FERMT2, FERRY3, FEZ2,
FGD4, FGD5-AS1, FGD6, FGF11, FGF12, FGF13, FGF14-AS2, FGF14-IT1, FGF18, FGF19, FGF2, FGF22, FGF3, FGF7, FGF8, FGF9, FGFBP2, FGFBP3, FGFR1, FGFR1OP2, FGFR2, FGFR3, FGFR4, FGFRL1, FGGY,
FH, FHAD1, FHIP1B, FHL1, FHL1P1, FHL2, FHL3, FHOD1, FHOD3, FIBP, FICD, FIGN, FILIP1L, FIP1L1, FIRRE, FIRRM, FIS1, FITM2, FIZ1, FJX1, FKBP10, FKBP14, FKBP15, FKBP1A, FKBP1B,
FKBP2, FKBP3, FKBP4, FKBP5, FKBP7, FKBP8, FKBP9, FKBPL, FKRP, FKTN, FKTN-AS1, FLAD1, FLCN, FLG-AS1, FLI1, FLII, FLJ13224, FLJ16779, FLJ30679, FLJ33534, FLJ38576, FLNA, FLNB, FLNC-AS1, FLOT1,
FLOT2, FLRT3, FLT3, FLT3LG, FLT4, FLVCR1, FLVCR1-DT, FLVCR2, FLYWCH1, FLYWCH2, FMC1, FMC1-LUC7L2, FMN1, FMNL2, FMNL3, FMO4, FMO5, FMR1-AS1, FN1, FN3K, FNBP1, FNBP1L, FNBP4, FNDC3A, FNDC3B,
FNDC4, FNDC5, FNIP1, FNIP2, FNTA, FNTB, FO704657.1, FOCAD, FOCAD-AS1, FOLH1, FOS, FOSB, FOSL2, FOXB1, FOXC1, FOXD1, FOXD3, FOXD3-AS1, FOXF1, FOXI3, FOXJ1, FOXJ2, FOXJ3, FOXK1, FOXK2,
FOXL1, FOXL2NB, FOXM1, FOXN2, FOXN3, FOXN3-AS1, FOXN4, FOXO1, FOXO1B, FOXO3, FOXP1, FOXP4, FOXP4-AS1, FOXRED1, FOXRED2, FOXS1, FPGS, FPGT, FPGT-TNNI3K, FRA10AC1, FRAS1, FRAT1, FRAT2, FREM2, FRG1,
FRG1-DT, FRG1BP, FRG1CP, FRG1HP, FRMD3, FRMD4B, FRMD5, FRMD6, FRMD6-AS1, FRMD8, FRS2, FRS3, FRY, FRYL, FSAF1, FSCN1, FSD1L, FSIP1, FST, FSTL1, FSTL3, FTCD, FTCDNL1, FTH1, FTL,
FTO, FTSJ1, FTSJ3, FTX, FUBP1, FUBP3, FUCA1, FUCA2, FUNDC1, FURIN, FUS, FUT8, FUZ, FXN, FXR1, FXR2, FXYD5, FXYD6, FYN, FYRD1, FYTTD1, FZD1, FZD2, FZD4-DT, FZD5,
FZD7, FZD8, FZD9, FZR1, G2E3, G3BP1, G3BP2, G6PC3, G6PD, GAA, GAB1, GAB2, GABARAP, GABARAPL1, GABBR1, GABBR2, GABPA, GABPB1, GABPB2, GABRA2, GABRD, GAD1, GADD45A, GADD45B, GADD45G,
GAK, GAL3ST4, GALE, GALK1, GALK2, GALNS, GALNT1, GALNT10, GALNT11, GALNT12, GALNT13, GALNT16, GALNT18, GALNT4, GALNT7-DT, GALT, GAMT, GAN, GANC, GAP43, GAPDH, GAPVD1, GAR1, GAR1-DT, GAREM1,
GARIN5A, GARNL3, GARRE1, GARS1, GART, GAS1, GAS1RR, GAS2, GAS2L1, GAS2L3, GAS5, GAS7, GATA2, GATA3, GATA3-AS1, GATA4, GATA5, GATA6, GATA6-AS1, GATAD1, GATAD2A, GATAD2B, GATB, GATC, GATD1,
GATD1-DT, GBA1, GBA1LP, GBA2, GBX1, GBX2, GCA, GCAT, GCC1, GCC2, GCC2-AS1, GCDH, GCFC2, GCH1, GCHFR, GCLC, GCLM, GCN1, GCNT1, GCNT2, GCSH, GDAP1, GDAP2, GDE1, GDF5,
GDF7, GDF9, GDI1, GDI2, GDNF, GDPD1, GDPD5, GDPGP1, GEM, GEMIN2, GEMIN4, GEMIN5, GEMIN6, GEMIN7, GEMIN8, GEN1, GET1, GET3, GET4, GFAP, GFER, GFI1, GFI1B, GFM1, GFM2,
GFOD1, GFOD3P, GFPT1, GFPT2, GFRA1, GFRA2, GFUS, GGA1, GGA2, GGA3, GGCT, GGCX, GGH, GGNBP2, GGPS1, GGT7, GGTA1, GH1, GHDC, GHET1, GHITM, GHR, GHRHR, GID4, GID8,
GIN1, GINM1, GINS1, GINS2, GINS3, GINS4, GIPC1, GIPC2, GIT1, GJA3, GJB2, GJC1, GK, GK5, GKAP1, GLA, GLB1, GLB1L, GLB1L3, GLCCI1, GLCE, GLDC, GLDN, GLE1, GLG1,
GLI1, GLI2, GLI3, GLI4, GLIDR, GLIPR1L1, GLIPR2, GLIS2, GLIS3, GLO1, GLOD4, GLP1R, GLRB, GLRX2, GLRX5, GLS, GLT8D1, GLT8D2, GLTC1, GLTP, GLUD1, GLUD1P2, GLUL, GLYATL1, GLYATL1-AS1,
GLYCTK, GLYR1, GMCL1, GMDS, GMDS-DT, GMEB1, GMEB2, GMFB, GMFG, GMIP, GMNN, GMPPA, GMPPB, GMPR, GMPR2, GMPS, GNA11, GNA12, GNA13, GNA14-AS1, GNAI1, GNAI2, GNAI3, GNAL, GNAO1,
GNAO1-DT, GNAQ, GNAS, GNAT1, GNAT2, GNAZ, GNB1, GNB1-DT, GNB1L, GNB2, GNB4, GNB5, GNE, GNG10, GNG11, GNG12-AS1, GNG2, GNG5, GNG7, GNL1, GNL2, GNL3, GNL3L, GNPAT, GNPDA1,
GNPDA2, GNPNAT1, GNPTAB, GNPTG, GNRHR2, GNS, GOLGA1, GOLGA2, GOLGA3, GOLGA4, GOLGA8A, GOLGA8B, GOLGB1, GOLIM4, GOLM1, GOLM2, GOLPH3, GOLT1A, GOLT1B, GON4L, GON7, GOPC, GORAB, GORAB-AS1, GORASP1,
GORASP2, GOSR1, GOSR2, GOT1, GOT1-DT, GOT2, GPAA1, GPALPP1, GPAM, GPANK1, GPAT3, GPAT4, GPATCH1, GPATCH11, GPATCH2, GPATCH2L, GPATCH4, GPATCH8, GPBP1, GPBP1L1, GPC1, GPC1-AS1, GPC2, GPCPD1, GPD1L,
GPD2, GPER1, GPHN, GPHRA, GPHRB, GPI, GPKOW, GPLD1, GPM6A, GPM6B, GPN1, GPN3, GPNMB, GPR107, GPR108, GPR12, GPR137, GPR137C, GPR146, GPR153, GPR155, GPR156, GPR157, GPR158, GPR158-AS1,
GPR160, GPR161, GPR162, GPR17, GPR173, GPR176, GPR176-DT, GPR180, GPR19, GPR37, GPR68, GPRC5A, GPRC5B, GPRIN1, GPS2, GPSM1, GPSM2, GPSM3, GPT2, GPX1, GPX4, GPX8, GRAMD1A, GRAMD1B, GRAMD1C,
GRAMD2B, GRAMD4, GRB10, GRB2, GREB1, GREB1L, GREB1L-DT, GRHL1, GRHPR, GRIA2, GRIA4, GRID1, GRIFIN, GRIK1, GRIK1-AS3, GRIK4, GRIK5, GRIN1, GRIN2A, GRIN2C, GRINA, GRIPAP1, GRK1, GRK2, GRK3,
GRK3-AS1, GRK4, GRK5, GRK6, GRM2, GRM8, GRN, GRPEL1, GRPR, GRSF1, GRWD1, GSAP, GSDME, GSE1, GSE1-AS1, GSK3A, GSK3B, GSK3B-DT, GSKIP, GSN, GSPT1, GSR, GSTA4, GSTCD, GSTK1,
GSTM4, GSTO1, GSTO2, GSTP1, GSTZ1, GSX1, GTF2A1, GTF2A1-AS1, GTF2A2, GTF2B, GTF2E1, GTF2E2, GTF2F1, GTF2F2, GTF2H1, GTF2H3, GTF2H4, GTF2H5, GTF2I, GTF2IRD1, GTF2IRD1P1, GTF3A, GTF3C1, GTF3C3, GTF3C4,
GTF3C5, GTF3C6, GTPBP1, GTPBP2, GTPBP3, GTPBP4, GTPBP6, GTPBP8, GTSE1, GTSE1-DT, GUCD1, GUCY1A2, GUF1, GUK1, GULP1, GUSB, GUSBP1, GUSBP11, GUSBP2, GXYLT1, GYG1, GYPC, GYS1, GZF1, H1-0,
H1-10, H1-2, H1-4, H1-5, H1-9P, H2AC10P, H2AC11, H2AC14, H2AC15, H2AC17, H2AC20, H2AC21, H2AC25, H2AC4, H2AC6, H2AC7, H2AC8, H2AX, H2AZ1, H2AZ2, H2AZ2-DT, H2BC10, H2BC11, H2BC12, H2BC15,
H2BC17, H2BC18, H2BC21, H2BC26, H2BC4, H2BC5, H2BC6, H2BC7, H2BC8, H2BC9, H3-3A, H3-3B, H3C10, H3C12, H3C13, H3C6, H3C7, H3C8, H3C9P, H3P3, H3P9, H4C11, H4C12, H4C13, H4C2,
H4C3, H4C5, H4C8, H6PD, HAAO, HABP4, HACD1, HACD2, HACD3, HACE1, HACL1, HACL2, HADH, HADHA, HADHB, HAGH, HAGHL, HAPLN1, HAPSTR1, HAPSTR2, HAR1B, HARBI1, HARS1, HARS2, HAS2-AS1,
HAS3, HASPIN, HAT1, HAUS2, HAUS3, HAUS4, HAUS5, HAUS5-DT, HAUS6, HAUS7, HAUS8, HAVCR2, HAX1, HBEGF, HBP1, HBQ1, HCCS-DT, HCFC1, HCFC1R1, HCFC2, HCG18, HCG25, HCG27, HCG9, HCN3,
HCP5, HCRTR1, HDAC1, HDAC10, HDAC11, HDAC11-AS1, HDAC2, HDAC3, HDAC4, HDAC4-AS1, HDAC5, HDAC6, HDAC7, HDAC8, HDDC2, HDDC3, HDGF, HDGFL2, HDGFL3, HDHD2, HDHD3, HDHD5, HDHD5-AS1, HDIP1, HDLBP,
HDX, HEATR1, HEATR5A, HEATR5A-DT, HEATR5B, HEATR6, HEBP2, HECA, HECTD1, HECTD2, HECTD3, HECW1, HECW2, HELB, HELLS, HELQ, HELZ, HELZ2, HEMK1, HEMK2, HERC1, HERC2P2, HERC3, HERC4, HERC5,
HERPUD1, HERPUD2, HERPUD2-AS1, HES1, HES2, HES4, HES6, HESX1, HEXA, HEXA-AS1, HEXB, HEXD, HEXIM1, HEXIM2, HEY1, HEY2, HEY2-AS1, HFM1, HGFAC, HGH1, HGS, HHAT, HIBADH, HIBCH, HIC1,
HID1, HIF1AN, HIGD1A, HIGD2A, HIKESHI, HILPDA, HILPDA-AS1, HINFP, HINT1, HINT2, HINT3, HIP1, HIP1R, HIPK1, HIPK1-AS1, HIPK2, HIPK3, HIRA, HIRIP3, HIST1H3B, HIST2H2AA4, HIVEP1, HIVEP2, HIVEP3, HJURP,
HK1, HK2, HK2-DT, HLA-A, HLA-B, HLA-C, HLA-DMA, HLA-DMB, HLA-DOA, HLA-DPA1, HLA-DPB1, HLA-DPB2, HLA-DQB1, HLA-DRA, HLA-E, HLA-F, HLA-L, HLCS, HLCS-AS1, HLF, HLTF, HLTF-AS1, HLX, HM13, HM13-AS1,
HM13-IT1, HMBOX1, HMBS, HMCES, HMCN2, HMG20A, HMG20B, HMGA1, HMGA2, HMGB1, HMGB2, HMGB3, HMGB3P18, HMGB3P22, HMGCL, HMGCLL1, HMGCR, HMGCS1, HMGN1, HMGN2, HMGN3, HMGN3-AS1, HMGN4, HMGN5, HMGXB3,
HMGXB4, HMMR, HMOX1, HMOX2, HMX2, HMX3, HNF4G, HNRNPA0, HNRNPA1, HNRNPA2B1, HNRNPA3, HNRNPAB, HNRNPC, HNRNPD, HNRNPDL, HNRNPF, HNRNPH1, HNRNPH2, HNRNPH3, HNRNPK, HNRNPL, HNRNPLL, HNRNPR, HNRNPU, HNRNPUL1,
HNRNPUL2, HNRNPUL2-BSCL2, HOMER1, HOMER2, HOMEZ, HOOK2, HOOK3, HOTAIRM1, HOXA-AS3, HOXA1, HOXA10, HOXA10-HOXA9, HOXA13, HOXA3, HOXA4, HOXA5, HOXA6, HOXA7, HOXB-AS1, HOXB2, HOXB5, HOXB8, HOXC-AS1, HOXC-AS2, HOXC10,
HOXC4, HOXC5, HOXC9, HOXD10, HOXD11, HOXD13, HOXD8, HP1BP3, HPCA, HPCAL1, HPCAL4, HPDL, HPF1, HPRT1, HPS1, HPS3, HPS4, HPS5, HPS6, HPX, HR, HRAS, HRH1, HROB, HS1BP3,
HS2ST1, HS3ST1, HS3ST2, HS6ST1, HS6ST3, hsa-mir-423, HSBP1, HSCB, HSD11B1L, HSD11B2, HSD17B1-AS1, HSD17B11, HSD17B12, HSD17B14, HSD17B4, HSD17B6, HSD17B7, HSD17B7P2, HSD3B7, HSD52, HSDL1, HSDL2, HSF1, HSF2BP, HSP90AA1,
HSP90AB1, HSP90B1, HSPA12A, HSPA13, HSPA14, HSPA1A, HSPA1B, HSPA1L, HSPA4, HSPA4L, HSPA5, HSPA5-DT, HSPA6, HSPA8, HSPA9, HSPB1, HSPB6, HSPB9, HSPBAP1, HSPBP1, HSPD1, HSPE1, HSPE1-MOB4, HSPG2, HSPH1,
HTATSF1, HTD2, HTR1A, HTR5A, HTR6, HTR7, HTR7P1, HTRA1, HTRA2, HTT, HTT-AS, HUNK, HUS1, HUWE1, HYAL2, HYAL3, HYCC2, HYKK, HYOU1, HYPK, IARS1, IBA57, IBA57-DT, IBTK, ICA1,
ICA1L, ICAM1, ICAM4-AS1, ICAM5, ICE1, ICE2, ICMT-DT, ID1, ID2, ID2-AS1, ID3, ID4, IDE, IDH1, IDH1-AS1, IDH3A, IDH3B, IDH3G, IDI1, IDNK, IDS, IER2, IER3IP1, IER5, IER5L,
IFFO2, IFI16, IFI27L1, IFI30, IFI35, IFIT2, IFIT3, IFITM2, IFNAR1, IFNAR2, IFNGR1, IFNGR2, IFNWP19, IFRD1, IFRD2, IFT122, IFT140, IFT20, IFT22, IFT25, IFT27, IFT38, IFT46, IFT52, IFT56,
IFT57, IFT70A, IFT70B, IFT74, IFT74-AS1, IFT80, IFT88, IFTAP, IGBP1, IGDCC3, IGDCC4, IGF1R, IGF2BP1, IGF2BP2, IGF2BP3, IGF2R, IGFBP2, IGFBP3, IGFBP5, IGFBP6, IGFBPL1, IGFL4, IGFLR1, IGHMBP2, IGKV6D-41,
IGLV1-47, IGLV1-51, IGLV3-19, IGLV3-21, IGLV3-32, IGLV6-57, IGLVV-66, IGLVVII-41-1, IGSF11, IGSF3, IGSF8, IGSF9, IK, IKBKB, IKBKB-DT, IKBKG, IKZF2, IKZF3, IKZF4, IKZF5, IL12A, IL12A-AS1, IL12B, IL13RA1, IL15RA,
IL17D, IL17RA, IL17RB, IL17RD, IL18R1, IL1RAP, IL1RAPL1, IL20, IL20RA, IL23A, IL34, IL4I1, IL4R, IL5, IL5RA, IL6, IL6R, IL6ST, IL6ST-DT, ILDR2, ILF2, ILF3, ILF3-DT, ILK, ILKAP,
ILRUN, ILRUN-AS1, IMMP1L, IMMP2L, IMMT, IMP3, IMP4, IMPA1, IMPA2, IMPACT, IMPDH1, IMPDH2, IMPG1, INAFM1, INCA1, INF2, ING1, ING2, ING2-DT, ING3, ING4, ING5, INHA, INHBA, INHBB,
INKA1, INKA2, INKA2-AS1, INO80, INO80B, INO80B-WBP1, INO80C, INO80E, INPP1, INPP4A, INPP5A, INPP5B, INPP5E, INPP5F, INPP5K, INPPL1, INSIG1, INSIG1-DT, INSIG2, INSL6, INSM1, INSM2, INSR, INSYN1, INSYN2A,
INSYN2B, INTS1, INTS10, INTS11, INTS12, INTS13, INTS14, INTS15, INTS2, INTS3, INTS4, INTS5, INTS6, INTS6-AS1, INTS6L-AS1, INTS7, INTS8, INTS9, INTU, INVS, IP6K1, IP6K2, IPO11, IPO13, IPO4,
IPO5, IPO7, IPO8, IPO8P1, IPO9, IPO9-AS1, IPPK, IQANK1, IQCE, IQCH, IQCH-AS1, IQCM, IQGAP1, IQGAP2, IQGAP3, IQSEC1, IRAG1-AS1, IRAK1, IRAK1BP1, IRAK2, IRAK4, IREB2, IRF1, IRF2, IRF2-DT,
IRF2BP1, IRF2BP2, IRF2BPL, IRF3, IRF4, IRF5, IRF9, IRGQ, IRS1, IRS2, IRX1, IRX2, IRX3, IRX5, IRX6, ISCA1, ISCA2, ISG15, ISG20, ISG20L2, ISL2, ISLR2, ISM1, ISM2, ISOC2,
IST1, ISY1, ISY1-RAB43, ISYNA1, ITCH, ITFG1, ITFG2, ITFG2-AS1, ITGA10, ITGA11, ITGA2, ITGA3, ITGA4, ITGA5, ITGA7, ITGA9, ITGAE, ITGAV, ITGB1, ITGB1-DT, ITGB1BP1, ITGB3, ITGB3BP, ITGB4, ITGB5,
ITGB8, ITGB8-AS1, ITIH4, ITLN2, ITM2C, ITPK1, ITPKA, ITPKB, ITPKC, ITPR1, ITPR1-DT, ITPR2, ITPR3, ITPRID2, ITPRIP, ITSN1, ITSN2, IVD, IVNS1ABP, IWS1, IZUMO1, IZUMO4, JADE1, JADE2, JADE3,
JAG1, JAGN1, JAK1, JAK2, JAK3, JAKMIP1, JAKMIP1-DT, JAKMIP2, JAM3, JARID2, JARID2-AS1, JCAD, JDP2, JKAMP, JMJD1C, JMJD4, JMJD6, JMJD8, JOSD1, JOSD2, JPH1, JPT1, JPX, JRK, JRKL,
JSRP1, JTB, JTB-DT, JUN, JUNB, JUND, JUP, KANK1, KANK2, KANK3, KANK4, KANSL1, KANSL1-AS1, KANSL1L, KANSL2, KANSL3, KANTR, KARS1, KAT14, KAT2A, KAT2B, KAT5, KAT6A, KAT6B, KAT7,
KAT8, KATNAL1, KATNAL2, KATNB1, KATNBL1, KATNIP, KAZALD1, KAZALD1-DT, KAZN, KBTBD11, KBTBD11-AS1, KBTBD11-OT1, KBTBD2, KBTBD3, KBTBD4, KBTBD6, KBTBD6-DT, KBTBD7, KBTBD8, KC877392.1, KCMF1, KCNA2, KCNAB2, KCNAB3, KCNB1,
KCNC1, KCNC4, KCNC4-DT, KCND3, KCND3-AS1, KCND3-IT1, KCNF1, KCNG1, KCNG3, KCNH1, KCNH2, KCNH5, KCNIP1, KCNIP1-AS1, KCNIP2, KCNIP2-AS1, KCNIP3, KCNJ10, KCNJ11, KCNJ2, KCNJ3, KCNJ4, KCNJ5, KCNJ6, KCNK12,
KCNK13, KCNK4, KCNK4-CATSPERZ, KCNK5, KCNK6, KCNMA1, KCNMB4, KCNQ1DN, KCNQ1OT1, KCNQ2, KCNQ5, KCNS2, KCNS3, KCNT1, KCP, KCTD1, KCTD10, KCTD11, KCTD12, KCTD13, KCTD14, KCTD15, KCTD17, KCTD18, KCTD19,
KCTD2, KCTD21, KCTD21-AS1, KCTD5, KCTD6, KCTD7, KCTD8, KCTD9, KDELR1, KDELR2, KDELR3, KDM1A, KDM1B, KDM2A, KDM2B, KDM3A, KDM3B, KDM4A, KDM4C, KDM4D, KDM5A, KDM5B, KDM5C, KDM6A, KDM6B,
KDM7A, KDM7A-DT, KDM8, KDSR, KDSR-DT, KEAP1, KGD4, KHDC1, KHDC1-AS1, KHDC4, KHDRBS1, KHDRBS3, KHK, KHNYN, KHSRP, KIAA0040, KIAA0232, KIAA0319, KIAA0319L, KIAA0513, KIAA0586, KIAA0753, KIAA0930, KIAA1143, KIAA1191,
KIAA1328, KIAA1549, KIAA1586, KIAA1671, KIAA1958, KICS2, KIDINS220, KIF11, KIF13A, KIF14, KIF15, KIF16B, KIF17, KIF18A, KIF18B, KIF1A, KIF1B, KIF1C, KIF20A, KIF20B, KIF21A, KIF22, KIF23, KIF23-AS1, KIF26A,
KIF26B, KIF27, KIF2A, KIF2C, KIF3A, KIF3C, KIF5A, KIF5C, KIF7, KIF9, KIFBP, KIFC1, KIFC2, KIFC3, KIRREL3, KIRREL3-AS3, KITLG, KIZ, KLC1, KLC2, KLC3, KLC4, KLF10, KLF11, KLF13,
KLF16, KLF17P2, KLF2, KLF2-DT, KLF3, KLF4, KLF5, KLF6, KLF7, KLHDC1, KLHDC10, KLHDC2, KLHDC3, KLHDC4, KLHDC8A, KLHDC8B, KLHDC9, KLHL11, KLHL13, KLHL17, KLHL18, KLHL2, KLHL21, KLHL22, KLHL24,
KLHL26, KLHL27, KLHL28, KLHL29, KLHL36, KLHL42, KLHL5, KLHL7, KLHL8, KLLN, KLRC2, KLRG1, KLRK1, KMT2A, KMT2B, KMT2C, KMT2D, KMT2E, KMT5A, KMT5B, KMT5C, KNL1, KNSTRN, KNTC1, KPNA1,
KPNA2, KPNA3, KPNA4, KPNA5, KPNA6, KPNB1, KPNB1-DT, KPTN, KRABD2, KRABD3, KRABD4, KRABD5, KRAS, KRCC1, KREMEN2, KRI1, KRIT1, KRR1, KRT10, KRT10-AS1, KRT18P55, KRT18P59, KRT7, KRT8, KRT8P12,
KRT8P41, KRTAP5-5, KRTCAP2, KRTDAP, KSR1, KSR2, KTN1, KTN1-AS1, KXD1, KY, KYAT1, KYAT3, L2HGDH, L3HYPDH, L3MBTL1, L3MBTL3, LACC1, LACTB, LACTB2, LACTB2-AS1, LAD1, LAMA3, LAMA4, LAMA5, LAMA5-AS1,
LAMB1, LAMB2, LAMC1, LAMC3, LAMP1, LAMTOR1, LAMTOR2, LAMTOR3, LAMTOR4, LAMTOR5, LAMTOR5-AS1, LANCL1, LANCL2, LAP3, LAPTM4A, LAPTM4B, LARGE1, LARGE1-AS1, LARP1, LARP1B, LARP4, LARP4B, LARP4B-DT, LARP6, LARP7,
LARS1, LAS1L, LASP1, LATS1, LBHD1, LBHD2, LBR, LCA5, LCA5L, LCDR, LCLAT1, LCMT1, LCMT1-AS1, LCMT2, LCN8, LCOR, LCORL, LCP2, LDAF1, LDAH, LDB1, LDB2, LDHA, LDHB, LDHD,
LDLRAD3, LDLRAD4, LEF1, LEF1-AS1, LEFTY1, LEKR1, LEMD1, LEMD2, LEMD3, LENG1, LENG8, LENG8-AS1, LENG9, LEO1, LEPROTL1, LERFS, LETM1, LETM2, LETMD1, LFNG, LGALS1, LGALS3, LGALS3BP, LGALS8, LGALS8-AS1,
LGALSL, LGI2, LGI4, LGMN, LGR4, LGR4-AS1, LGR5, LGR6, LHB, LHFPL2, LHFPL5, LHFPL6, LHPP, LHX1, LHX1-DT, LHX2, LHX3, LHX4, LHX6, LHX9, LIAS, LIAT1, LIF-AS2, LIFR, LIFR-AS1,
LIG1, LIG3, LIG4, LIMA1, LIMCH1, LIMD1, LIMD2, LIMK1, LIMK2, LIMS1, LIMS2, LIN28B-AS1, LIN37, LIN52, LIN54, LIN7C, LIN9, LINC-PINT, LINC00189, LINC00229, LINC00240, LINC00327, LINC00467, LINC00471, LINC00472,
LINC00574, LINC00609, LINC00620, LINC00629, LINC00652, LINC00662, LINC00665, LINC00667, LINC00680, LINC00839, LINC00853, LINC00863, LINC00869, LINC00881, LINC00886, LINC00896, LINC00910, LINC00921, LINC00926, LINC00933, LINC00937, LINC00941, LINC01003, LINC01010, LINC01089,
LINC01091, LINC01115, LINC01116, LINC01117, LINC01124, LINC01126, LINC01128, LINC01132, LINC01140, LINC01144, LINC01149, LINC01159, LINC01229, LINC01270, LINC01275, LINC01285, LINC01315, LINC01322, LINC01336, LINC01348, LINC01356, LINC01359, LINC01399, LINC01409, LINC01426,
LINC01431, LINC01460, LINC01465, LINC01503, LINC01523, LINC01547, LINC01550, LINC01551, LINC01558, LINC01569, LINC01572, LINC01586, LINC01600, LINC01607, LINC01609, LINC01623, LINC01635, LINC01639, LINC01686, LINC01703, LINC01716, LINC01750, LINC01770, LINC01775, LINC01778,
LINC01779, LINC01833, LINC01844, LINC01849, LINC01852, LINC01864, LINC01902, LINC01923, LINC01960, LINC01962, LINC01970, LINC01972, LINC01973, LINC01978, LINC01990, LINC01992, LINC02018, LINC02028, LINC02029, LINC02048, LINC02068, LINC02093, LINC02118, LINC02166, LINC02168,
LINC02192, LINC02199, LINC02202, LINC02226, LINC02236, LINC02265, LINC02280, LINC02285, LINC02288, LINC02321, LINC02323, LINC02324, LINC02352, LINC02356, LINC02366, LINC02371, LINC02418, LINC02432, LINC02453, LINC02454, LINC02458, LINC02470, LINC02482, LINC02525, LINC02577,
LINC02593, LINC02609, LINC02614, LINC02615, LINC02620, LINC02639, LINC02652, LINC02684, LINC02709, LINC02716, LINC02722, LINC02724, LINC02733, LINC02739, LINC02743, LINC02762, LINC02777, LINC02800, LINC02843, LINC02845, LINC02846, LINC02851, LINC02872, LINC02899, LINC02944,
LINC02980, LINC02987, LINC03002, LINC03009, LINC03011, LINC03014, LINC03015, LINC03048, LINC03050, LINC03051, LINC03053, LINC03143, LINC03146, LINC03235, LINGO1, LINS1, LIPA, LIPG, LIPT1, LIPT2, LIPT2-AS1, LITAF, LITATS1, LIX1L-AS1, LLGL1,
LLGL2, LMAN2, LMBR1, LMBRD1, LMBRD2, LMCD1, LMF1, LMF2, LMNA, LMNB1, LMNB1-DT, LMNB2, LMO1, LMO2, LMO4, LMTK1, LMTK2, LMX1B, LMX1B-DT, LNC-LBCS, LNCOC1, LNCTAM34A, LNP1, LNPEP, LNPK,
LNX2, LOC100128079, LOC100128093, LOC100128770, LOC100130612, LOC100131496, LOC100287808, LOC100289230, LOC100419318, LOC100422399, LOC100505942, LOC100506235, LOC100506474, LOC100507053, LOC100507250, LOC100507562, LOC100652758, LOC100996437, LOC100996660, LOC101926907, LOC101927344, LOC101927608, LOC101927609, LOC101927687, LOC101927702,
LOC101927708, LOC101927822, LOC101927993, LOC101928053, LOC101928796, LOC101928893, LOC101929270, LOC101929408, LOC101929488, LOC101929536, LOC101929566, LOC101929609, LOC101929657, LOC102723324, LOC102723971, LOC102724023, LOC102724087, LOC102724159, LOC105274304, LOC105369167, LOC105369306, LOC105369728, LOC105369885, LOC105370047, LOC105370103,
LOC105370532, LOC105370947, LOC105371062, LOC105371083, LOC105371240, LOC105371430, LOC105371773, LOC105371789, LOC105371899, LOC105372295, LOC105372430, LOC105372480, LOC105372703, LOC105372705, LOC105373418, LOC105373974, LOC105374235, LOC105374796, LOC105374971, LOC105376060, LOC105377134, LOC105378333, LOC107984643, LOC107984851, LOC107984948,
LOC107985020, LOC107985532, LOC107986277, LOC107986822, LOC112268270, LOC115308161, LOC122526780, LOC124900193, LOC124900217, LOC124900256, LOC124900275, LOC124900316, LOC124900339, LOC124900372, LOC124900375, LOC124900430, LOC124900637, LOC124901355, LOC124901405, LOC124901582, LOC124902108, LOC124902280, LOC124902453, LOC124902769, LOC124902860,
LOC124903031, LOC124903629, LOC124903667, LOC124903670, LOC124903750, LOC124903852, LOC124903931, LOC124904039, LOC124904048, LOC124904135, LOC124904154, LOC124904411, LOC124904522, LOC124904544, LOC124904613, LOC124904642, LOC124904695, LOC124904769, LOC124904795, LOC124904890, LOC124904917, LOC124905119, LOC124905134, LOC124905176, LOC124906712,
LOC124906892, LOC124907725, LOC124907880, LOC124909376, LOC124909425, LOC124909496, LOC127814295, LOC158434, LOC400622, LOC729732, LOC730668, LOC780529, LOH12CR2, LONP1, LONP2, LONRF1, LONRF3, LOX, LOXL1, LOXL1-AS1, LOXL2, LOXL3, LOXL4, LPAR1, LPAR3,
LPAR6, LPCAT1, LPCAT3, LPCAT4, LPGAT1, LPGAT1-AS1, LPIN1, LPIN2, LPIN3, LPP, LPP-AS2, LPXN, LRAT, LRATD2, LRBA, LRCH3, LRCH4, LRFN2, LRFN3, LRFN4, LRIF1, LRIG1, LRIG2, LRIG2-DT, LRIG3,
LRIG3-DT, LRP1, LRP10, LRP11, LRP12, LRP2, LRP2BP, LRP3, LRP4, LRP4-AS1, LRP6, LRP8, LRPAP1, LRPPRC, LRR1, LRRC1, LRRC14, LRRC20, LRRC23, LRRC27, LRRC28, LRRC34, LRRC36, LRRC37A17P, LRRC37A3,
LRRC37A5P, LRRC37B, LRRC4, LRRC40, LRRC41, LRRC42, LRRC45, LRRC46, LRRC47, LRRC49, LRRC4C, LRRC51, LRRC52-AS1, LRRC56, LRRC57, LRRC58, LRRC59, LRRC61, LRRC71, LRRC74B, LRRC75A, LRRC75B, LRRC78P, LRRC8A, LRRC8B,
LRRC8C, LRRC8C-DT, LRRC8D, LRRCC1, LRRD1, LRRFIP1, LRRFIP2, LRRK2, LRRN2, LRRTM2, LRRTM3, LRSAM1, LRWD1, LSAMP, LSG1, LSM1, LSM10, LSM11, LSM12, LSM14A, LSM14B, LSM2, LSM3, LSM4, LSM5,
LSM6, LSM7, LSM8, LSP1, LSR, LSS, LTA4H, LTAP1, LTB4R2, LTBP1, LTBP2, LTBP3, LTBP4, LTBR, LTN1, LTO1, LTV1, LUC7L, LUC7L2, LUC7L3, LURAP1, LURAP1L-AS1, LUZP1, LY6E, LY6G5C,
LY6S-AS1, LYAR, LYNX1, LYPD6, LYPLA1, LYPLA2, LYPLAL1, LYPLAL1-DT, LYRM1, LYRM2, LYRM4, LYRM7, LYRM9, LYSET, LYSMD1, LYSMD2, LYSMD3, LYST, LZIC, LZTFL1, LZTR1, LZTS1, LZTS2, LZTS3, M6PR,
MACF1, MACIR, MACO1, MACROD1, MACROH2A1, MAD1L1, MAD2L1, MAD2L1BP, MAD2L2, MADCAM1, MADD, MAEA, MAF, MAF1, MAFA, MAFB, MAFF, MAFG, MAFK, MAFTRR, MAGEA12, MAGED1, MAGEH1, MAGI1, MAGI3,
MAGIX, MAGOH, MAGOH-DT, MAGOHB, MAGT1, MAHAC, MAIP1, MAK16, MALAT1, MALSU1, MALT1, MAMDC4, MAML1, MAML2, MAML3, MAMLD1, MAN1A1, MAN1A2, MAN1B1, MAN1C1, MAN2A1, MAN2A2, MAN2B1, MAN2B2, MAN2C1,
MANBA, MANBAL, MANCR, MANEA, MANEA-DT, MANEAL, MANF, MANSC1, MAOA, MAOB, MAP1B, MAP1LC3A, MAP1LC3B, MAP1S, MAP2, MAP2K1, MAP2K2, MAP2K3, MAP2K4, MAP2K4P1, MAP2K5, MAP2K6, MAP2K7, MAP3K1, MAP3K10,
MAP3K11, MAP3K12, MAP3K13, MAP3K14, MAP3K15, MAP3K2, MAP3K2-DT, MAP3K20, MAP3K21, MAP3K3, MAP3K5, MAP3K6, MAP3K7, MAP3K8, MAP3K9, MAP3K9-DT, MAP4, MAP4K1, MAP4K2, MAP4K3, MAP4K3-DT, MAP4K4, MAP4K5, MAP6D1, MAP7-AS1,
MAP7D1, MAP7D3, MAP9, MAPDA, MAPK1, MAPK10, MAPK11, MAPK12, MAPK14, MAPK15, MAPK1IP1L, MAPK3, MAPK4, MAPK6, MAPK6-DT, MAPK7, MAPK8, MAPK8IP2, MAPK8IP3, MAPK9, MAPK9-DT, MAPKAPK2, MAPKAPK3, MAPKAPK5, MAPKAPK5-AS1,
MAPKBP1, MAPRE1, MAPRE2, MAPRE3, MAPT, MAPT-IT1, MARCHF10, MARCHF10-AS1, MARCHF3, MARCHF4, MARCHF5, MARCHF6, MARCHF6-DT, MARCHF7, MARCHF8, MARCHF9, MARCKS, MARF1, MARK1, MARK2, MARK3, MARK4, MARS1, MARS2, MARVELD1,
MAST1, MAST2, MAST4, MASTL, MAT2A, MAT2B, MATCAP1, MATCAP2, MATK, MATN1, MATN3, MATN4, MATR3, MAU2, MAVS, MAX, MAZ, MB, MB21D2, MBD1, MBD2, MBD3, MBD3L1, MBD4, MBD5,
MBD6, MBIP, MBL1P, MBLAC1, MBNL1, MBNL2, MBNL3, MBOAT1, MBOAT2, MBOAT7, MBP, MBTD1, MBTPS1, MBTPS2, MC3R, MC5R, MCAM, MCAT, MCC, MCCC1, MCCC2, MCEE, MCF2L, MCF2L2, MCFD2,
MCIDAS, MCL1, MCM10, MCM2, MCM3AP, MCM3AP-AS1, MCM4, MCM5, MCM7, MCM8, MCM8-AS1, MCM9, MCMBP, MCOLN2, MCOLN3, MCPH1, MCPH1-DT, MCRIP1, MCRIP2, MCRS1, MCTP1, MCTS1, MCU, MCUB, MDC1,
MDFIC, MDGA1, MDH1, MDH1B, MDH2, MDK, MDM2, MDM4, MDN1, MDP1, ME2, MEA1, MEAF6, MEAK7, MECP2, MECR, MED1, MED10, MED11, MED12, MED12L, MED13, MED13L, MED14, MED15,
MED16, MED17, MED18, MED19, MED20, MED21, MED22, MED23, MED24, MED25, MED26, MED28, MED28-DT, MED29, MED30, MED31, MED4, MED6, MED7, MEF2A, MEF2C, MEF2C-AS2, MEF2D, MEGF10, MEGF8,
MEGF9, MEIG1, MEIS1, MEIS2, MELK, MELTF, MELTF-AS1, MEMO1, MEN1, MEPCE, MERTK, MESD, MESP1, MEST, MESTIT1, MET, METAP1, METAP2, Metazoa_SRP, METRN, METRNL, METTL1, METTL13, METTL14, METTL14-DT,
METTL15, METTL16, METTL17, METTL18, METTL21A, METTL23, METTL25, METTL25B, METTL26, METTL27, METTL2A, METTL2B, METTL3, METTL4, METTL5, METTL6, METTL8, METTL9, MEX3A, MEX3B, MEX3C, MEX3D, MFAP3, MFF, MFF-DT,
MFGE8, MFHAS1, MFN1, MFN2, MFSD1, MFSD11, MFSD12, MFSD6, MFSD8, MGA, MGAT1, MGAT2, MGAT4A, MGAT4B, MGAT5, MGAT5B, MGLL, MGME1, MGRN1, MGST1, MGST3, MHENCR, MIA2, MIA2-AS1, MIA3,
MIAT, MIATNB, MIB1, MIB2, MICA, MICAL1, MICAL2, MICAL3, MICALL1, MICB, MICOS10, MICOS10-DT, MICOS13, MICU1, MICU2, MICU3, MID1IP1, MIDEAS, MIDEAS-AS1, MIDN, MIEF1, MIEF2, MIEN1, MIER1, MIER2
